Organism: Rattus norvegicus
Source: Alliance of Genome Resources disease annotations
Evidence codes: IEA electronic annotation

Associated genes (1):
- Mad2l2 (mitotic arrest deficient 2 like 2): implicated via orthology, IEA based on MAD2L2 (Hsa)

Disease: Fanconi anemia complementation group V
A Fanconi anemia that has material basis in homozygous mutation in the MAD2L2 gene on chromosome 1p36.
Identifier: DOID:0111080
Synonyms: Fanconi anemia of complementation group V; FANCV; MAD2L2-RELATED CONDITION
Parent terms: is a autosomal recessive disease; is a Fanconi anemia
